Organism: Macaca mulatta
Source: Gene Ontology annotations
Aspect: biological process
Evidence codes: IBA biological aspect of ancestor; IEA electronic annotation

Genes annotated directly (7):
- EIF2B3 (eukaryotic translation initiation factor 2B subunit gamma): involved in, IEA; IBA
- EIF2B4 (eukaryotic translation initiation factor 2B subunit delta): involved in, IBA; IEA
- EIF3I (eukaryotic translation initiation factor 3 subunit I): involved in, IEA; IBA
- EIF3M (eukaryotic translation initiation factor 3 subunit M): involved in, IEA; IBA
- EIF4A1 (eukaryotic translation initiation factor 4A1): involved in, IBA; IEA
- EIF4A2 (eukaryotic translation initiation factor 4A2): involved in, IBA
- LOC695050 (eukaryotic initiation factor 4A-I): involved in, IBA

Genes annotated directly: involved in, IEA (15):
EIF3E, EIF3B, EIF2B5, EIF3H, EIF2S2, EIF3G, EIF3F, EIF3K, EIF2B1, EIF3L, EIF3D, EIF3J, LOC705696, EIF3A, EIF2B2

Further genes annotated to more specific terms (9):
- A0A1D5Q7H3
- DENR (density regulated re-initiation and release factor)
- DHX29 (DExH-box helicase 29)
- EIF2D (eukaryotic translation initiation factor 2D)
- EIF2S3 (eukaryotic translation initiation factor 2 subunit gamma)
- EIF5 (eukaryotic translation initiation factor 5)
- MCTS1 (MCTS1 re-initiation and release factor)
- MTIF2
- SLBP (stem-loop histone mRNA binding protein)

GO term: cytoplasmic translational initiation
The process preceding formation of the peptide bond between the first two amino acids of a protein in the cytoplasm. This includes the formation of a complex of the ribosome, mRNA or circRNA, and an initiation complex that contains the first aminoacyl-tRNA.
Identifier: GO:0002183
Parent terms: is a translational initiation; part of cytoplasmic translation
Child terms with annotated genes: formation of translation preinitiation complex (7); formation of cytoplasmic translation initiation complex (14); translation reinitiation (3); cap-dependent translational initiation (2)
